# MAFF_HepG2_hg19_1 (part 2 of 3)

Organism: Homo sapiens
Source: Harmonizome dataset ENCODE Transcription Factor Binding Site Profiles
Set type: transcription factor binding site profile
Association: gene-transcription factor binding site profile associations by binding of transcription factor near transcription start site of gene in cell line
Measurement: transcription factor DNA-binding by ChIP-seq

Genes, continued:
UBE2Z, SMIM14, CDC42, C11orf91, OXSM, NLRC4, TRMT5, ADCK5, PPM1K, ABCC11, CAPNS2, LOC100131496, PALMD, ALKBH3, DUSP13B, NBR1, POLD4, LOC100130264, ZHX2, RPL7L1, SORT1, IKBKE, DZIP1, MIR1304, MAP2K5,
FHIP1A, POLR1H, BIRC6, MACROH2A2, TFDP2, NUP54, PRKCI, MRS2, AKR1E2, MTR, VN1R10P, SSH2, USP43, PLEKHA3, VSNL1, CHIT1, C3AR1, DYNC2I1, UBE2L6, C1orf52, FLYWCH2, RAB39B, LUZP1, IQGAP2, A1BG,
MIR3917, CRPPA, SFPQ, MST1, GEMIN7, ZNF791, F5, CYP39A1, NCDN, LIME1, ARID1A, MARK3, FBXO31, EIF4EBP2, KLRA1P, C21orf91, DCUN1D3, APOM, B4GALNT1, SPRYD4, UQCC3, VPS9D1, ZFP14, IFIT3, KBTBD8,
UBE2B, ELMO2, IL22, DNAH11, CCDC9B, CYP51A1, NDUFA8, ADAT1, DNAJC25-GNG10, ZNF271P, LYPD2, ATP6V1G2, HOXD3, IBTK, DHX36, PPP3R1, PRPF38A, CEP63, RBM7, PRNP, SLC39A5, NBR2, PARPBP, LOC100270746, EIF5B,
MIR153-1, KDM3A, LOC648987, PRPF40B, DTX3L, OR11H4, SCAMP1, FOXRED2, FECH, SNORD105, PARN, KIF25, CHMP5, FLJ33534, SH3PXD2B, NELFA, ATL2, MRPL17, ACBD5, MIR4282, SLC33A1, CPXM1, CHD4, WDR87, MIAT,
FCGRT, EIF2AK3, RPL11, MCRS1, ZNF660, ERCC6L2, NR0B2, KIF13B, SNORA10, WDR75, ANKRD33, AP5Z1, CDK13, DEDD, ZSWIM7, COMMD6, DUSP14, BPGM, XRN2, TEX21P, PIAS2, BLTP3A, MRFAP1L1, SLC30A4, LZTR1,
CYP4F3, GSTCD, CXXC1, ZNF28, EID2B, OTUD4, MIR3191, AADAT, TRIM38, ZNG1E, CCDC88A, EPHX2, FBXO40, ALAD, CEP152, RTL10, LSG1, FAM120A, NXF1, NAP1L4, GCA, SRD5A1, TRAF2, RPS15A, FBXW2,
SHMT1, ACOT1, FOXD2, ZNF490, HUS1, TMA16, PAGR1, FAN1, CFAP418, OXSR1, GLTPD2, TAMM41, FAABTP, SULT1C4, TECPR1, SLC5A12, C10orf67, EXTL3, AGAP3, KAT7, DHRS1, PLXNB1, DLX6, C1D, BCAT1,
PRPF6, DOC2B, LDLR, UBE2D4, VPS35L, TBL1X, DCPH1, ZNF503-AS1, FNTB, TMPRSS12, ZMYND8, PRPF4, FOS, EPS8L2, SCARNA9, ARHGAP12, MRPS23, MTHFD1, ZC3H4, GEN1, SNORD55, CD68, STX18, DHRS3, SERPINA13P,
ASPA, NAPG, DEFB132, LOC647323, KRT39, MIR92A2, SPAST, OCEL1, MDC1, NCOR1, RPS6, DHX40, SLC30A1, EARS2, STK17A, PI4KB, EEF2, IL17RB, CASP12, CDHR4, HACD1, EXOSC8, H2BC10, SLC51A, RCC1L,
RANBP9, DNAJB12, SH3RF1, PHAF1, PRDX1, MTERF4, SNORD25, KPNA5, CTPS2, PPL, ZNF300, SKA3, MIR4664, ADPRM, SERPINA5, MIR300, ALDH5A1, SLC9A9, SLC35G6, NMRAL2P, SREK1, GRM3, HCG25, ACE2, DNASE2B,
ZNF750, USP6NL, RAB39A, LINC00239, STYK1, CFI, TPCN2, ZFYVE26, APOH, MIR2861, MSANTD3, CENATAC, SNED1, NEFH, IMMP2L, SNORD35B, CCR1, GPBP1, SETD6, LY75, ADK, USP22, BBS1, AIG1, OR12D2,
TBC1D14, ZNF425, KRTAP4-7, SERPINA7, CHAC2, LOC100129361, RBM3, CENPW, SEC22B, KIF3A, FLJ23867, BRF1, BHLHA15, NDUFS4, DENND4A, RDH10, CLINT1, CLCN1, CALCOCO2, CCDC148, DHODH, CCND3, TRAK2, GOT2, GPALPP1,
GAGE10, PPP2R5B, BZW2, MIR3911, ST20, MIR4442, DUSP12, TFPT, MICOS10, TPH2, MIR4530, SCARA5, SDR39U1, FGF20, CYB5R2, FYRD1, IL10, E2F3, ECH1, KLHL40, RPN2, RTEL1, MCCC2, DIXDC1, MIR4665,
FBXO44, PPP1R12B, SENP2, LMO3, EHHADH, NEDD4L, CYBA, RAB4B, CLIC4, MIDEAS, METRN, MIR599, ZNF337, ZNF79, MYOM3, DYNLL2, GGCX, STX16, RPRM, PXN, FDX2, UBE2F-SCLY, RPL36A, PBX3, TMEM225,
PM20D2, NGDN, SNAPC3, ARSF, KLHL28, PCDHGB1, COXFA4, IGFLR1, GMPR2, EEF1E1, ACAD11, PPP1R3G, AIFM2, PTRHD1, TMEM258, CFAP20, WDR62, MYLK-AS1, TRIM11, ARHGEF9, TIMMDC1, SNORD110, DEFB115, ANKRD13A, ENTPD1,
WRNIP1, TRAP1, LIAS, DORIP1, C15orf61, UTP4, TEX14, TXNDC11, EPO, MBNL1, UQCRC1, MRPS10, CHPF2, TMEM192, SF3B2, EIF2S1, KDELR2, LOC441204, AMZ2P1, ANAPC2, ZC2HC1A, SASH1, LARP7, GPR19, SARS2,
EEA1, PC, DNAJB1, CASC3, FKBP10, KLHL38, MIR21, FAT1, UBXN4, WDR5B, PSMD7, ASCC3, NUP62, ANG, SPG11, RNF122, MIR92A1, ABCA4, MEX3C, BCL9, MAP2K6, H2BC8, HTRA2, ABHD13, MAPKAPK5-AS1,
C5orf22, P3H4, SPG7, ZNF446, REG4, PALS2, QPCTL, EIF2S2, PRPF40A, ZNF503, SPRING1, PRELID2, WFDC12, MRPL30, NOP56, RFC2, SLC9B2, RPL41, SIRT4, IWS1, SPATA13, AIMP2, HCFC1R1, RCAN3, NPAS4,
SLC23A1, MGST1, YIPF3, PROP1, ACP1, OSR1, LOC286114, SEMG1, CCDC15, TIRAP, RUNX3, NDUFA2, SCGB1C1, POLR2L, ZDHHC3, MIR4798, GLRA1, ABCC2, BANP, C2orf42, RPS9, MNT, PSMC2, MYCL, MANF,
LOC100240734, SLC16A6, IFI44L, COPS7B, KLC2, OR1F1, SMAD3, POLR3B, NAA15, GLRX, KRTAP13-2, MED1, CMPK1, NFYA, SPPL2A, EWSR1, CRTAM, HAGH, HNRNPH2, FAM234A, RAD23B, AKAP6, MTMR10, HOMER1, TMX2-CTNND1,
ACAA1, PLAGL1, SV2B, MBD4, LTAP1, HEXIM2, STMN1, MIR3199-2, TBC1D25, SNTA1, SRFBP1, SUPT7L, NSFL1C, COL16A1, DNAAF10, ZDHHC4, RABGAP1L, RGL1, MAFF, POLR1G, MIR1243, SLC25A32, RAD9A, PCSK7, CD2AP,
ACTR2, SON, ZNF513, QDPR, SP3, GOLT1A, MIR2117, ANGPTL3, NIBAN2, EGLN3, CARM1, RPL36A-HNRNPH2, UBALD2, GTPBP3, GRHPR, PLCXD2, RNF144B, GET3, BCLAF1, ZNF669, ERCC6L2-AS1, TMEM9, TRNP1, AP2S1, LOC150776,
ZNF711, SERPINC1, FAM229B, TUT1, SNORD101, MLLT10, HMGCR, CYP27A1, TTC22, SPMAP1, ELP4, ERP44, CENPO, ABI3BP, PSMA5, CTSC, TBC1D9, COX19, CLASP1, LYSMD1, LACC1, MVD, COX5B, RRBP1, FAM53B,
MTMR4, TUSC2, WASF1, MEIOB, RBCK1, PPP1R13L, RBM5-AS1, MAOA, HNRNPL, ST6GAL2, PLXNA2, CCDC85A, MRPL10, POC1B, H2AC13, ACADM, PCF11, WDR44, SNORA71D, TMEM60, TMEM250, GNMT, ODAD4, TCERG1, NR1I3,
GPC6, LPAR6, TEAD1, GPX1, SCO1, TRIM47, ADAMTSL2, TOX3, C5orf63, MNS1, GNPDA1, NWD1, CYB5A, LRRC56, LAMTOR5, DPYD, SELENOI, LOC401010, VTRNA1-2, HNRNPC, GALE, MIR4478, LARP4, SPHK1, KCNMB4,
DHX29, MED23, PCDHGA1, GPR75, SNORD17, TCEANC, SLC26A6, PHETA1, NTN4, ATP10D, TCIRG1, CDKN1A, PTP4A2, KAZALD1, BCL6, NEDD8-MDP1, INIP, CUL7, TOPORS, HEMK2, LINC00596, DYRK2, MBLAC2, CPSF4, C19orf48P,
NUP62CL, STT3A, SNTB1, PRCC, GABARAP, RBM27, TIPIN, COG3, TMEM237, RAB8B, HSD3B7, DLEU1, NUDT7, CHCHD7, ZNF649, SHLD1, SMAD6, UQCRQ, RBM15, SLC30A6, TRA2B, SPAM1, TMEM102, SGSM3, IGF2R,
MIR598, MMP20, HGS, PBLD, NAA20, BOD1L1, EPOP, H3C2, EPB41L2, F2RL1, DNAAF8, SLTM, GNG5, HMGCL, SS18L2, TRAF3IP2-AS1, ZNF227, MIR4655, INPP5F, HDGF, STKLD1, SRA1, WBP11, SERPINA3, CLN5,
NR2C1, GPBP1L1, ACKR1, ARID3A, CDC23, CDC42EP1, CD109, TRIM32, UPF3B, IGHMBP2, USF1, PGM1, NCOA4, CFDP1, HID1, TINAGL1, SLC67A2, PSMA7, SNORD77, NAA60, TSSC4, RSRC1, SELENOW, DHRS11, IKZF5,
AFMID, LAMB1, PRR35, PWP1, B4GALT3, SLC4A11, ANKRD12, RAB10, KIAA0825, H1-1, SLC39A6, NCOA2, STC2, CKB, KRTAP5-9, CTSO, ESCO1, SCFD1, SEMA7A, VAV3, H2AX, SNX5, NUCB2, PLGRKT, NDUFAF4,
SNORA29, WTAP, WDR25, PPBPP2, TP53, CALN1, KATNA1, CPT2, PDE4D, CHI3L2, MIR3610, SNRPA, LOC286059, ZNF223, VEZT, RSL24D1, TMEM52, TMEM184C, SMAP1, RNU4ATAC, MIR548H2, SMIM13, BHMT2, TTC17, HBP1,
ZXDB, ZNF384, NOCT, TIMCC, CALML4, DHX9, TPI1P2, MIR580, MPDU1, GTF2F2, WBP4, AP4E1, OTX2-AS1, CASS4, FCF1, RXRA, TRUB2, SLC25A53, RNF139, LUC7L2, ZNF629, TNFRSF10A-DT, HSPD1, PPAN-P2RY11, UQCRB,
ZNF300P1, OR10G7, OR2A2, RALY, NUDCD3, LDLRAD1, ZHX1, PSMD12, CRBN, MYO18A, APLP2, LAMC1, H1-2, NYNRIN, AARS2, TAF12, PDE3B, GSS, LOC100129518, IMPDH1, ZMAT5, TKTL2, PGA3, PSMB1, LOC257396,
BPIFA1, GTSF1L, VANGL2, MGST3, GSTO1, MIR4691, TRIP13, PRKAG2, GARIN2, ADISSP, LOC100134868, MIR4471, FLJ42102, GABPA, PRKAR1A, TUBB3, MGST2, BBS10, KCNJ12, BBX, SMPDL3A, TSLIG2, TRAPPC8, LINC01549, ZFYVE16,
GLRX5, MFSD11, RRP15, MARVELD3, ARID2, ARPIN, CNOT9, FAM43B, FSBP, GART, DCTN5, LACTB, ZNF691, RPH3AL, PRX, SERTAD3, RANBP10, CENPN, FBXO22, PCNP, PSMD11, PTCD2, HNRNPA1P10, IPO11, ARSK,
MMP14, PHOSPHO2, OR2T33, MRPL1, PPIL4, GTF2F1, ARF4, MYCN, CCNT1, PCDHA11, HNRNPA1, MRPS5, NUDCD1, CLDN16, ADH6, SPAG1, M6PR, TAF4B, IRF2, TMEM106A, DNAJB4, LYSMD3, MIR4776-2, BMPR2, MED30,
VPS33B, IER2, ZNF217, MFAP3, MARK2P9, SP140, PIP4P2, TMEM217, TRAPPC3, ZNF69, H2BC15, TMEM42, TMCO2, HYKK, EDEM2, AMN1, PPM1B, PHLPP1, VMAC, CLEC4C, DCTN6, TES, NR2F2, HIVEP2, NRM,
DEFB110, XPC, RPP30, TRIM62, SLC51B, ATP5MC1, YWHAE, TIMM8B, HEYL, SORD, LENG9, PARP3, TOMM5, DIRAS2, TRAPPC14, TYW5, TRIM23, SMARCAL1, PCCA, MED8, TTC5, THAP12, BTN3A1, ERGIC3, ABHD4,
SEPTIN7P2, RNF141, FN1, UBE2Q2P1, PRCP, PLAGL2, SMG7, CNN3, MAGEF1, STRADA, LRRC27, LOC286190, C11ORF48, TMEM45A, SLC6A19, PYY2, SMPD4, MYH8, SNORD45A, LCORL, LRRC8A, APMAP, KCTD20, MIR4734, SLC39A3,
MCAT, ESYT1, C1S, FADS1, BCL2L1, MRPL19, NAXD, TCOF1, KIF3B, TXNDC5, CCDC85B, MIR363, AGTRAP, TNFRSF10B, USP48, CATSPERG, RIMOC1, TRIM45, TXLNB, MGAT4C, OR5A2, GCLM, CREM, PLK1, HMGB1,
SERPINA11, SCAF1, DYNLT3, OSTF1, MAMSTR, CALM3, TRIM55, RABIF, LPA, RRP36, NCKAP1, C19orf25, BTAF1, ERLIN1, MTRFR, SERPINB8, CLOCK, FHOD1, PEF1, KCNA1, ZNF663P, MTARC2, H3C6, LOC401177, PPP2R3C,
YTHDF3, LCA5, PSMA4, PSMA3-AS1, SNORD69, PKIB, MIR1468, TM4SF1, TPX2, TBX3, KAAG1, RAB6A, NFIA, RAP2B, ACO2, ZNF484, CPSF1, DIS3, TSR1, BANF1, PDS5A, SEC22C, PSTK, CCNH, WASL,
ZDHHC5, CDIPT, PRMT1, MAP2K3, RNF34, WDR19, NUP43, ERG28, EXOSC1, OCA2, MPC2, EDC3, PCGF1, ZNF585A, LOC100507250, KIAA0319L, NBAS, CCNA2, SNORD43, PDZD7, MIR1293, ARL8B, STAT2, SNORD65, CUL5,
RPL13AP5, SCO2, PPIA, DDX19B, ZNF184, DLX1, ANKRD13C, PFKFB2, SLC7A2, PLEKHH3, MRPL35, KIAA1549L, RBM24, USP8, IL6R, AHSA1, PRORP, CBLB, IL6, USF3, WNK4, PABPC1, FANCC, AP1G1, CAPN10,
MFNG, OCSTAMP, PSMB5, LOC100128361, ATL3, ZNF624, ZNRD2, ACTR3C, EPGN, TATDN1, ITGB3BP, FLVCR1-DT, ULK1, FTH1, COX20, H4C16, SEC14L1, PAK4, RNU6ATAC, PREPL, BAIAP2L2, NKIRAS2, INPPL1, AHSG, PPP1R12A,
AMBP, LCMT1, MOV10, MIR629, MAT2B, APEH, PHF20, PDE1C, MIR1915, RPAIN, TEX15, MSX1, BMP2, HERC6, EEF1B2, TLCD3B, ISOC2, SGSM2, TBC1D13, LOC145783, MRPS18C, MIR3651, MIR3184, SPOCD1, RLIG1,
MIR548AI, GABRE, FLJ33581, KCNJ13, SNORA8, MED29, FAM89B, LY6G6C, HSP90AB1, EGLN1, SDCCAG8, ZNF358, EIF1B, ACTR3, ATAD5, GSR, TMEM208, LMBRD2, PIPOX, MROH8, SLC29A3, LOC154872, PIK3R1, ZNF420, GPR62,
DDX3Y, PLAG1, SSR2, HACL1, LRP1, SNX17, LSR, SEH1L, NME1-NME2, MED31, CTSL, FNIP2, COQ6, ENPP5, AGT, LDB1, MIRLET7I, SLC25A30, BEND7, PIH1D1, TGOLN2, PTCHD4, MIR4755, PFN2, EIPR1,
MIR589, GPR143, TMX1, FBXO48, SLC39A9, SLC26A10P, SS18L1, EFHC1, SMO, PLSCR3, H3C1, STRADB, CIB1, NSMCE1, RNASE4, ZNF670-ZNF695, DQX1, MKS1, LIN37, HARS2, UBB, TSPAN33, SNORD60, COA5, PJVK,
HDAC5, MRPS14, SF3B4, ZNF280D, LYRM4, RNF20, TET1, IMPG1, OR8B4, RPL15, NPM1, NARS1, RBL1, MICOS13, CASP9, CTR9, ARL6IP6, CASP10, FRAT2, TMEM97, HES6, LINC01011, FKBP1B, NCBP1, ARL1,
SLC31A1, MIR1827, USP38, PDIK1L, CD164, RNU11, EIF2D, ANGPTL8, CRK, HCST, PROS1, BSDC1, UBXN8, CEACAM1, LGALS17A, MMACHC, C1QB, KBTBD2, HEATR5A, PLA2G4A, GCNT2, FLJ31662, MIR3667HG, FAM181A, SH3GL1,
FSHB, OSBPL8, S100A4, NMRK1, TMEM205, SEC23IP, USP5, CARD8-AS1, PPARGC1A, DNER, WDR72, SLC3A2, MARCHF5, GOSR2, UTP20, DGAT2, GPR148, CXCL8, ATG4B, PRMT5, MORF4L1, SFRP4, FBXO42, TBC1D12, CEACAM4,
C5orf15, RTCA, OLFM4, AP5S1, KCTD11, EXTL2, ADAMTS18, RBM18, NME6, MIR3131, GAB2, SNORA78, MIR875, MRPS11, ACTN3, CLCA4, ZCCHC4, LINC00652, ANKZF1, C9orf85, TMED4, MOGAT1, MIR3148, ZSCAN30, METAP1D,
ZNRF2, TLE4, MIR759, MRGPRX3, CFAP276, PSMC1, PSME2, PPP1R15A, WDR91, NINJ1, GPHB5, FUCA2, SOCS1, OR7E14P, HDAC3, SNORA3A, H2BC5, MSH2, SPIN1, MINDY2, PKD2L2, MAGED2, C12orf57, ALYREF, RNF149,
UIMC1, IGFBP4, ABCA7, SEC24B, CARD8, BBLN, DLX4, H2AC20, APOC3, DYSF, DEF6, ZNF883, NVL, OSCAR, EPC1, CHD8, WDR35, CWC27, KTI12, OR4K5, ZNF783, BRMS1L, WBP1, SPATA24, STK17B,
USP53, ZNF461, CHP1, HSPA5, OGG1, UBXN2A, HSPB3, CDC25C, RPS27L, ARPC4-TTLL3, C18ORF21, MIR1245B, NECTIN3-AS1, FAM120AOS, LARP1B, AP2A1, B3GALNT2, TTK, ARMH3, ZNF749, FAM151B, ST3GAL5, TMEM248, KIF20A, TSR2,
BAZ2A, SNORA71C, MIR18B, LOC100288181, ENO1, AVPI1, LY96, MRPS17, LOC100132356, PKP4, EPB41, LNP1, ZSCAN25, MORN4, LOXL4, AHCYL1, UROS, SSBP1, MIR19B2, TMEM178A, VAMP1, IGF1, SNRNP35, PWP2, FSIP1,
RAE1, WASH2P, LMTK2, GSK3A, PTPRC, NELFCD, SLC29A1, SUPT3H, ERAL1, FLII, MIR760, MALAT1, SYT16, HYAL4, LOC100129620, ZNF697, TINF2, H1-0, AKAP11, RNF8, ANXA9, SERPINA1, SSR1, COL6A4P1, DXO,
ZC3H7A, KHSRP, QSER1, RAF1, SLC39A1, ARMC8, ADAM9, SNORD33, RTN3, NMI, RPS4X, DCTN3, SPTY2D1, ART4, MOCS3, POLR2M, DEPTOR, RNFT2, PIGO, HEPN1, OAS1, RAB23, EXO1, ST7L, MIR19B1,
CANX, GPHN, H2AC4, KIR3DL1, PAEP, HSD17B12, CYBRD1, TBC1D19, COQ10B, IFT20, POC1B-GALNT4, MCM8, TIMM10B, SEPTIN12, CLDND1, SPINT2, NPC2, TOMM70, DYRK1A, LINC00320, PPIB, LINC02897, SNX27, EXOC2, RPE,
AHCYL2, RNPEP, PEX39, SNORD89, HM13, RPUSD3, VPS11, TCAIM, HDAC6, XRCC6, INSIG2, DCP1B, SCIN, PSMB10, LOC284009, H4C7, CXCR2P1, TXNL1, ATP5F1B, DUS4L, ZNF33A, BLOC1S5-TXNDC5, DDA1, TMEM244, WDR11,
CASQ2, CNOT2, CES1P2, MAD2L1, ZMYM5, DIP2A, SNHG10, PHKB, PGRMC2, PTPN12, LOC100630918, FOSL1, NUBP1, CLTB, C1orf116, CMC2, TMEM143, GOLPH3, RAB11B, SH3BP2, F11, CSRNP3, SNX18, CERKL, AXIN1,
TIPRL, SNORD11, TSPO2, PTGR2, ATAD2B, CAB39L, APOA2, DLEU2, ARL5B, PAPSS2, H2BC3, SCAND3, MIR320A, OSBP, ILRUN, OBI1, EIF4E, ZNF155, FAM110A, ZNF585B, BPIFB2, ZNF574, NMBR, ZNF598, RCAN3AS,
ACOX2, FAS-AS1, TMEM260, RNF115, ZNF319, ACIN1, RAB14, MEP1A, SIK2, RYR1, POLR1A, PUM3, TSEN15, FBF1, OR2M3, PRND, MSGN1, UCHL5, APC, PRP4K, ARIH1, BCO1, MIR4536-1, BCAP31, MIR4435-2,
CYP4F8, DEFB134, SPTBN1, THRAP3, CFAP107, SLC25A28, SCN1A, IL6ST, MEGF8, COA4, SNORD9, SPRY2, MORC2, MIR4672, VPS18, DRGX, SECTM1, ZNHIT6, FLJ42393, SNORA84, RPP14, TSGA10, G6PC1, RRAGA, DMAP1,
AADACL4, RAB40C, CDKN2C, TPSG1, KLHL32, TLR3, ZNF514, AQR, LOC100130691, STAU2, PPP4R4, CHTOP, HBD, FERMT2, CBLN3, POP5, ZNF81, WBP1L, TTC1, KIF11, STARD7, LINC00235, YOD1, KMT2A, RANBP2,
MRPL28, MORN5, OSTM1, SIL1, G3BP2, OTOR, MED11, PPA1, PHB2, DNAJC25, SLC22A7, GOLGA2, EIF3E, RNF7, PRPF19, TRNT1, PRKACA, CYP2C18, TNRC6B, ST7, LOC100289495, TMA7, CDKL5, BORCS7-ASMT, XYLB,
RPL37, FUBP3, RPS6KA5, HIF1A, CNOT4, ITSN1, WEE1, PSMB4, ABLIM3, RNF44, ZKSCAN1, SPAG5-AS1, NME1, DAGLB, YJU2B, ATP2B4, ATF7, ANKEF1, RPL24, ACE, THUMPD3, ZNF781, SUMF2, LPL, CDC25A,
S100G, SMC6, TMEM101, MAB21L3, CSK, FNDC4, VANGL1, PATL1, RB1CC1, DHCR24, ST20-AS1, H2AC11, PIK3R6, IQCF1, SP5, WDR45B, RHOA, WARS1, SRSF7, TTC23, MIR3130-1, VPS28, MRPL55, SNORA50C, STX6,
IFI27L1, PRECSIT, SCPEP1, CCDC126, MIR4320, EGR1, SFT2D1, AHI1, ACOT2, MATCAP1, DLX2, NFE2L1, CFAP97, RRN3, UQCC2, TLX2, GAA, CAPZA1, TAOK3, HSPA9, DRC7, MDM4, SLC46A1, NFKBID, DDX20,
LYRM2, TBC1D22A, FAM117A, NBN, PRPF18, SLX4IP, NSUN4, EIF4E2, PHACTR4, CAHM, MSRB1, KPNA2, INO80B-WBP1, ANAPC16, FGGY, MRPS33, TGM7, NKD2, ATG4C, UQCRC2, BUB1B, CUL2, LOC100130451, ZKSCAN4, PEX6,
SPATA17, TNFRSF12A, PIM3, CIMIP5, NID1, CTSK, GDF15, FBXL22, CEP95, DCAF6, ZNF567, ARHGEF12, ZNF391, ZBTB26, TXNDC15, STRN3, HNRNPLL, MAP3K1, CHD6, ZC3H10, C9orf43, SP140L, TMEM59L, PPP1R8, PRADC1,
NUP42, SMAD1, HMGN2P46, WDR59, MIS18BP1, GAMT, NIPAL1, VPS39, PRDX5, DMGDH, HMGCS1, SCAMP4, TMEM109, AIMP1, AP2M1, UBFD1, WDR12, EIF3B, RPL27A, ZNF747, BLMH, SEC11C, PPME1, F10, ZBTB49,
SNORD94, CCDC197, PPID, LRPPRC, FTSJ1, USP54, ARRB1, SLC19A2, GHR, METTL13, DDX56, MAGI2, FGF12, MRPL58, ZFAND2B, PITHD1, DTD1, BOLA1, PPP4R3A, OVCA2, MEAK7, RPS27A, CCDC159, TTC19, ZKSCAN5,
FBXL15, MAN1A2, DDX59, SLC38A9, OTUD7B, ANO6, USP25, CDH24, PERP, NFAT5, RAP1GDS1, DHFR2, PIK3C3, UBE4A, MIR1292, EIF5A2, TNFRSF11A, ERCC2, FBXO2, TF, SERPING1, ZNF277, FDX1, PPWD1, DNAJC24,
HSPA14, TBC1D8B, P2RY14, HAAO, NOLC1, DYM, TSPYL2, DENND5A, GTF2A2, CAMSAP1, PI4K2A, BRD4, SNHG32, OR4K2, PSME4, SNORD113-4, SMDT1, NSG2, EMC4, ASB11, RAMAC, H2AC7, NUFIP2, VIRMA, GPR82,
C8B, ABCF3, LOC284788, HSPE1-MOB4, TUFT1, SERPINF1, ZNF562, TRIM46, ZFP64, RRAS, SNHG7, LINC03042, TDG, TMEM170B, FBXO15, YARS2, LONRF1, NHLRC3, CIROZ, GTPBP2, MIR4519, AARS1, MIR19A, CUL3, EXD2,
NUAK1, ERGIC1, H3C8, SCARNA16, LINC00526, LYRM7, HGFAC, ARHGEF10L, VPS13D, NFIL3, CDIP1, TMBIM6, IST1, SLC35A5, ALG14, NEDD8, THAP4, POLR3G, ARL3, MGME1, PPP1R21, MRPL47, ARHGAP19-SLIT1, WDR74, APLF,
DHRS4, DOCK8, CAMKMT, APOE, SH2B1, PSG10P, FBLL1, MATR3, ZNF615, ATG5, SPTLC3, SLC25A27, TLN1, ARV1, FAM76B, MIR3182, H4C3, SYPL1, MTRF1L, MIR4434, MIR1250, NAPSB, RRM1, CCT6A, PLAC8,
C14orf119, LOC148413, PLEKHA8P1, ISCA2, SNORD104, AP3S2, MIR3154, PCDHB12, LMBRD1, SBF1P1, TM7SF2, PREB, TNFAIP3, MIR3193, BACC1, INTS4, TRABD2A, OARD1, CTDP1, SHBG, TPST2, PPP1R3D, TECR, LOC100379224, AKR1A1,
TNFRSF10A, THAP6, DZIP3, DMXL1, MSANTD2, ARPC4, NUP98, TBX10, ATF1, SH2D6, CDC14B, NCAPH2, PLOD3, PINX1, POLRMT, C11orf71, YIF1A, TEDC1, SYNE1, MIR3912, KLF6, LAMA5, ATP13A1, ENOPH1, AMER1,
DDX39B, MAP3K3, DYNLT4, USP49, SLC17A3, SNORD74, TRAPPC2L, HS2ST1, OR10H4, OR10A3, MIR548AJ2, COPB2, HDAC2, GPRC5B, MOK, TSPYL1, TSNAXIP1, MRPL18, RPRD2, IFNGR1, DDIAS, PCBP1, LPXN, OGN, POM121L2,
DHX8, TSHR, OGDH, STK40, MIR128-1, LELP1, SLC13A1, MGAT2, ASPM, IP6K1, COLCA1, PEX3, ZNF185, FLI1, CENPQ, GBF1, RANGAP1, DPM1, SRRT, TMEM69, DHRS13, WDR82, MORN1, ATP6V0C, MREG,
SGO2, ARFGAP1, AHI1-DT, DUSP6, FAM161B, C6orf89, PSMD4, GPR39, KDM4A, RHOF, SNAP25, SLC7A6OS, PIKFYVE, RIN2, IKBKG, KLHL15, XKR9, SNORD20, COX18, TXN, VPS50, L3MBTL4, GRB2, LDHD, OGFOD2,
SLC25A40, KLHDC10, HLCS, CFLAR, SEM1, DGCR6L, LOC729739, CCNL1, MEF2D, SSU72, PLA2G15, LRRN4, LOC100270804, PHB1, MED4, LDAH, PGD, MMADHC, WHAMM, SYDE2, CCDC102B, ZBED6, LIN7C, ZNF626, MIR4636,
ZNF619, AHCTF1, BORCS7, ATP5MGL, PCYOX1L, MIR106B, CATIP, TTL, OGFRL1, ELP3, MYG1, GCK, MIR1272, LINC00242, DNAJA1P5, CCNK, CMA1, AMOTL2, LOC100507462, GDPGP1, PMM2, MEPCE, ABCB8, RAD51C, MAGI3,
AP2B1, CLEC7A, GCSH, PLSCR1, COMMD9, MTFP1, SNORD36A, PEX7, MIR658, FBXL20, LINC01554, PMFBP1, FGL1, CORO7, PACRG, OR5K3, SYNRG, ZSCAN12, PPP2R3B, DFFB, GORASP2, SOCS5, SLC12A7, COPG2, ECD,
AHR, TIPARP, TJP1, RTN4, PARK7, PSMD14, TXNIP, CLTCL1, GLB1L, UBA7, SNORA24, NEK3, APOB, KMT5A, ZNF664-RFLNA, TFRC, RBKS, CCDC86, RPS7, TMEM123, USP18, GAL3ST4, LAMTOR4, UCHL3, CHMP6,
BTF3, CARMIL1, PYGL, PNPLA8, AMD1, MAN2C1, DNAL4, TAF9, BKGD, NUDT16, SEC24A, POLR3F, MIR4658, L3MBTL1, USP7, BCL2L2, TRIQK, PCM1, NDUFB4, PDXK, GFM1, CSTF3, NAT10, PARL, PANK3,
CCDC12, GMEB1, PTPN1, MAK16, AKAP19, BRD10, CPEB2, LYSMD4, BUD31, H2BC11, MVB12A, EPHA10, GSG1, FAM186A, CA5A, MIR130A, EPM2AIP1, MAPRE3, C1orf174, ARMH1, ADSS1, PSME1, HERC1, CDK5RAP3, TWF2,
PSMA6, LEPROTL1, MIR1245A, GP2, TNRC18, SMYD1, BIN2, KRTAP4-12, CRTC2, WDR27, ARL6IP1, KDM1B, PLEKHG2, CIB4, SRSF4, INO80, ZNF621, ARHGAP24, ZSWIM2, COL27A1, AMACR, SCAF11, ANKRD30BL, ATG16L1, TMSB4X,
ATP6V1G1, CDCA3, CKS2, MIR4521, RPLP2, MIR610, GPATCH2L, AKR1C1, ARHGAP28, IFIH1, BTRC, FBXO16, SMPD3, TNPO3, THAP10, CTSB, PSMD3, MICALL2, FKBP15, SPEN, SAP30, CARD6, SNORA60, ZC3H3, GNG4,
S100PBP, FRMD5, RIOK1, EXOSC7, FRAT1, DYNC2I2, SELENOF, RER1, XPO4, PAK6, POLR3C, RSRP1, KIAA0753, HELLS, ZBTB3, EEF1E1-BLOC1S5, ANXA2R, MIR4729, LRRC23, PMF1, ARL4A, PRDX2, NEK1, MIR604, ANKRD39,
NFXL1, FAM47E-STBD1, LOC100506713, RAB43, THSD1P1, TSHZ1, SH3BGRL2, HMGXB3, SETD1A, TOB1, TMEM231, TDRD3, PAF1, HS1BP3, CPSF4L, DDX41, AFTPH, SINHCAF, CDK2AP1, NSUN6, IFRD1, DNAAF11, MARCHF7, UBE2G1, F2,
RPL9, MFAP1, TMTC2, PLA2G2E, PRXL2B, RBFA, SUMF1, JUN, SNORA71A, ZNF37A, MIR449C, RCHY1, BCKDK, SEC61B, ELOC, ODAPH, TP53INP2, FBXO17, KIF2B, RPL22L1, MASTL, PPIL2, DHRS4-AS1, RFFL, AKR1C3,
SNORA80B, SUCLG1, PCBP1-AS1, CLP1, PSMB6, TDP2, PGK1, TRIB3, TMPRSS9, AP1G2, COX6B1, TUG1, UBQLN1, CACYBP, A1BG-AS1, PTCD3, IREB2, ASAH2, EXOC5, SURF6, CPO, ZNF354A, POLR2D, MTPAP, DNAJC15
